Organism: Homo sapiens
Source: KEA3, STRING library
Content: functional partners from STRING

Associated proteins (287):
A1BG-AS1, ACRBP, ACRV1, ADAM2, ADAMTS18, ADGRA2, ADGRA3, AGO1, AKAP1, ALK, AMH, AMZ1, ANKRD62, AQR, ARMH1, BLOC1S2, BMP15, BOLL, BRDT, BRME1, BUB1B-PAK6, C17orf78, C5orf46, C5orf63, CAMKV,
CAPZA3, CATIP, CBX6, CBX7, CCDC126, CCDC57, CCT6A, CD177, CDC5L, CDCA7L, CDKN2A, CHCHD2, CLGN, CMTM6, CMYA5, CNTD1, CNTN5, COQ3, DAZL, DCLK1, DCLK2, DCLK3, DDX4, DDX42, DDX43,
DGKI, DHH, DMRT1, DMRT3, DMRTA1, DMRTA2, DMRTC1, DMRTC1B, DMRTC2, DNAH11, DNAJC12, DND1, DUOX1, ENDOD1, EPHA4, EPHA7, EPPK1, ERBB4, FAM111A, FAM221A, FANK1, FASTKD3, FASTKD4, FBXL17, FERD3L,
FGF9, FIGLA, FIGNL1, FOCAD, FREM2, GFRA1, GGA1, GGA2, GGA3, GGH, GNA11, GNAQ, GRIP1, GRIP2, GUCY2C, H2BC1, HACD4, HASPIN, HEATR9, HIPK4, HORMAD1, HORMAD2, HOXA7, HOXD1, HYCC1,
ICAM2, IFNA14, IFNA4, IFNA6, IFNA7, IFNA8, IFNW1, JPH3, KALRN, KDM2B, KIF17, KIF25, KIFC1, KIFC2, KIFC3, KIT, KLHL7, KLK8, KRT10-AS1, KRT75, L3MBTL2, LANCL2, LHX8, LRR1, LRWD1,
MACC1, MAGEA10, MAGEA4, MAGED2, MAGEE2, MAGEF1, MALSU1, MAP3K6, MARF1, MDC1, MEI1, MEIOC, MESP2, MICAL2, MKNK2, MNS1, MOV10L1, MSANTD1, MSH2, MSH5, MSRA, MYLK2, MYO1C, NANOS2, NANOS3,
NEK2, NEURL1, NEUROG3, NF1, NIPSNAP2, NIPSNAP3B, NKAIN4, NKX2-4, NRAS, NRBP2, NSMCE3, NUP42, OR1K1, OR2AT4, OR2K2, OR4D9, OR52W1, OR6T1, OR9A4, PBK, PCGF2, PCGF6, PCNX1, PCNX2, PCNX3,
PHF20, PHF20L1, PHKG1, PIK3R4, PIWIL1, PIWIL2, PIWIL3, PIWIL4, POLR1F, PPP6C, PREX2, PRKAA2, PRKCD, PRKCE, PRKCH, PRKCQ, PSMC3IP, PUF60, RAD9B, RAPGEF5, RASAL1, RDM1, REC8, RECQL, RESF1,
RGS3, RIC8A, RIC8B, RNF17, RNF2, RNF220, RRP15, RUMY4, RYBP, SAE1, SALL4, SEC61G, SEPTIN14, SGO2, SLC22A1, SLC24A2, SLC25A31, SLC47A1, SLC47A2, SMC1A, SMC1B, SMC3, SMCHD1, SMIM11, SND1,
SOHLH1, SPAG6, SPATA16, SPO11, SPRR1A, SPRR1B, SRMS, SRPK3, STMN1, STMN3, STMN4, STRA8, STYK1, SUMO1, SWT1, SYCE3, SYCP1, SYCP2, SYCP3, SYNGR2, TAF1L, TBC1D16, TDRD1, TDRD10, TDRD12,
TDRD15, TDRD3, TDRD5, TDRD6, TDRD7, TDRD9, TDRKH, TEX11, TEX12, TEX14, TEX19, TFAP2C, TMEM196, TMEM53, TOP2A, TP53, TRA2A, TRPM6, TRRAP, TSSK1B, TSSK6, UCK2, UGT8, ULK4, USP36,
UTF1, VWC2, WHR1, YAF2, YBX2, ZBTB16, ZCWPW1, ZFP42, ZNF148, ZNF713, ZNF772, ZSCAN4

Kinase: STK31 (serine/threonine kinase 31)
